Organism: Saccharomyces cerevisiae S288C
Source: Alliance of Genome Resources disease annotations
Evidence codes: IEA electronic annotation; ISS sequence or structural similarity

Associated genes (1):
- SGF73 (deubiquitination module subunit SGF73): implicated via orthology, IEA based on ATXN7 (Hsa) | implicated, ISS based on ATXN7 (Hsa) PMID:15932941

Disease: spinocerebellar ataxia 7
An autosomal dominant cerebellar ataxia that is characterized by ataxia, progressive vision loss, and failure to thrive, has material basis in mutation in the ATXN7 gene.
Identifier: DOID:0050958
Synonyms: ADCA, type II; autosomal dominant cerebellar ataxia, type II; olivopontocerebellar atrophy 3; olivopontocerebellar atrophy III; OPCA3; OPCA III
Parent terms: is a autosomal dominant cerebellar ataxia; is a olivopontocerebellar atrophy
